Set: skin
Species: Homo sapiens
Database: Harmonizome dataset GeneRIF Biological Term Annotations
Description: The integument of an animal (as a fur-bearing mammal or a bird) separated from the body usually with its hair or feathers. (BRENDA Tissue and Enzyme Source Ontology, BTO_0001253)
Set type: biological term
Association: gene-biological term associations from literature-supported statements describing functions of genes
Measurement: association by literature curation

Genes (986):
ABCA12, ABCB1, ABCB6, ABCC11, ABCC2, ABCC6, ABCG2, ABHD5, ABL1, ACKR2, ACP1, ACTB, ADAM17, ADAM9, ADAMTS10, ADCY10, ADIPOQ, ADK, ADM2, ADRA1A, ADRB2, ADSL, AFP, AGER, AGO1,
AGO2, AGPAT2, AGTR1, AGTR2, AHR, AHRR, AIF1, AIRE, AKT1, AKT2, ALB, ALG8, ALK, ALOX12, ALOX12B, ALOXE3, AMBP, AMFR, ANG, ANGPT1, ANGPT2, ANGPTL2, ANXA1, ANXA2, AOC3,
APOA1, APOC1, AQP3, AQP5, AR, AREG, ARNT, ASCL4, ASIP, ASPRV1, ATF2, ATF3, ATIC, ATM, ATP6V0A2, ATRX, AURKA, AWAT2, AXL, AZU1, B3GAT1, BAP1, BAX, BCAM, BCL2,
BCL2L11, BDNF, BIRC5, BLMH, BMI1, BMP2, BMP4, BMP6, BMP7, BMS1, BNC2, BPI, BRAF, BSCL2, BSG, BTC, C5, C6orf15, CA2, CALB2, CALCA, CALCRL, CALML3, CALML5, CAMP,
CARD14, CASK, CASP1, CASP14, CASP3, CASP6, CASP8, CAT, CAV1, CCHCR1, CCL1, CCL11, CCL13, CCL17, CCL18, CCL2, CCL20, CCL23, CCL24, CCL26, CCL27, CCL28, CCL3, CCL5, CCN1,
CCN2, CCN3, CCND1, CCNH, CCR10, CCR3, CCR4, CCR6, CCR7, CCR8, CCR9, CD151, CD160, CD163, CD19, CD1A, CD200, CD200R1, CD226, CD247, CD274, CD28, CD34, CD4, CD40,
CD40LG, CD44, CD74, CDH1, CDH5, CDK4, CDK7, CDKN1A, CDKN2A, CDKN2B, CDO1, CDSN, CEACAM5, CEBPA, CEBPB, CENPA, CENPB, CERS3, CFI, CHRM1, CHRM3, CHST8, CHUK, CKAP4, CLDN1,
CLDN2, CLOCK, CLU, CMA1, CMKLR1, CNR1, CNR2, COL17A1, COL18A1, COL1A1, COL1A2, COL3A1, COL4A2, COL4A5, COL5A1, COL6A1, COL6A2, COL7A1, COMP, COX7B, CRH, CRHR1, CRNN, CRTC1, CRY1,
CSF1, CSGALNACT1, CSMD1, CSNK2A1, CSPG4, CSRP1, CST6, CSTA, CTLA4, CTNNB1, CTNS, CTSA, CTSD, CTSE, CTSG, CTSK, CTSL, CTSS, CTSV, CX3CL1, CX3CR1, CXADR, CXCL1, CXCL10, CXCL12,
CXCL13, CXCL16, CXCL8, CXCL9, CXCR2, CXCR4, CXCR6, CYBB, CYLD, CYP19A1, CYP1A1, CYP1B1, CYP24A1, CYP26A1, CYP27A1, CYP27B1, CYP4F22, CYP7B1, DCD, DCN, DCXR, DDB2, DDR1, DDT, DDX5,
DEFB1, DEFB103A, DEFB103B, DEFB4A, DGAT2, DGCR8, DICER1, DKK1, DKK3, DLX3, DMKN, DNAJA3, DNASE2B, DNM3, DOCK8, DPP4, DROSHA, DSC3, DSG1, DSG3, DSG4, DSP, DST, DUOX1, DUSP1,
E2F1, EBP, ECE1, ECM1, EDA, EDN1, EDN2, EDNRB, EGF, EGFR, EGLN1, EGR1, EIF4EBP1, ELANE, ELAVL1, ELN, ELOVL4, ENO1, ENOX2, ENPP2, EP300, EPAS1, EPHA1, EPM2A, EPO,
ERBB2, ERCC2, ERCC6, EREG, ERP29, ERRFI1, ESR1, ESR2, EWSR1, EXPH5, EZH2, EZR, F12, F13A1, F2, F2R, F2RL1, F3, F5, FABP3, FABP5, FANCC, FANCD2, FANCL, FAS,
FASLG, FBLIM1, FBLN5, FBN1, FBN2, FBXO11, FCER1A, FCGR1A, FCGR2A, FCGR2B, FCGR3A, FCGRT, FCN2, FECH, FERMT1, FERMT2, FERMT3, FGF10, FGF2, FGF7, FGFR1, FGFR2, FGFR3, FGFR4, FH,
FKBP4, FLCN, FLG, FLG2, FLI1, FLT4, FN1, FNDC1, FOS, FOSB, FOSL1, FOXE1, FOXM1, FOXN1, FOXP3, GAD1, GALNT3, GATA3, GBA1, GCSH, GHR, GJA1, GJB2, GJB3, GJB6,
GLB1, GLI1, GLI2, GLUL, GNAI1, GNAI2, GNAI3, GORAB, GPER1, GPR132, GPR50, GPR55, GPR87, GPRC6A, GREB1, GREM1, GRHL3, GRM6, GRN, GSTM1, GSTP1, GSTT1, GZMB, H2AX, HAS1,
HAS2, HAS3, HBEGF, HCCS, HDC, HERC2, HGF, HHATL, HIF1A, HIPK2, HLA-A, HLA-B, HLA-G, HMBS, HMGB1, HMMR, HMOX1, HNF1A, HOXB13, HP, HPGD, HPS4, HPSE, HR, HRAS,
HRH1, HRH3, HRNR, HSD11B1, HSD17B2, HSD17B4, HSD17B8, HSPA4, HSPB1, HSPB2, HTR1A, HTR2A, HTR2B, HTR2C, HTR7, HYAL3, ICAM1, ICOS, ICOSLG, ID1, IDO1, IFIH1, IFN1@, IFNA1, IFNA2,
IFNB1, IFNG, IFNL1, IFNW1, IGF1, IGF1R, IGF2, IGFBP3, IGFBP5, IGFL1, IGFLR1, IL10, IL12B, IL12RB1, IL13, IL15, IL17A, IL17C, IL17F, IL18, IL19, IL1A, IL1B, IL1R1, IL1RN,
IL2, IL20, IL21, IL21R, IL22, IL23A, IL24, IL27, IL31, IL33, IL34, IL36A, IL36B, IL36G, IL36RN, IL4, IL5, IL6, IL7, IL9, INHBA, INS, IRF1, IRF2, IRF4,
ITGA2, ITGA3, ITGA5, ITGA6, ITGAE, ITGB1, ITGB4, IVL, JAK2, JUN, JUNB, JUP, KCND2, KDR, KIT, KITLG, KLF4, KLF6, KLHDC1, KLK12, KLK13, KLK14, KLK5, KLK7, KRAS,
KRIT1, KRT14, KRT15, KRT16, KRT17, KRT18, KRT19, KRT5, KRT7, KRT8, KRT80, KRT9, LAMA3, LAMA4, LAMC2, LAT, LCE2B, LCE3B, LCE3C, LCE3D, LCN2, LDLR, LEP, LEPQTL1, LGALS2,
LGALS3, LGI3, LGR4, LIG3, LMNA, LORICRIN, LOX, LOXL1, LRP1, LTA, LTB4R, LYN, LYPD3, LYPD5, MAGEA10, MAGEA4, MAGT1, MAOA, MAP3K12, MAP3K5, MAPK1, MAPK13, MAPK14, MAPK3, MAPK8,
MAPK9, MAPKAPK2, MAPRE1, MATN2, MBL2, MC1R, MCHR1, MCM2, MCM5, MDM2, MET, MFAP4, MGMT, MIA, MICA, MIF, MIR125B1, MIR146A, MIR155, MIR203A, MIR21, MIR23A, MIR31, MIR483, MIR573,
MITF, MKI67, MLANA, MME, MMP1, MMP10, MMP12, MMP13, MMP14, MMP19, MMP2, MMP21, MMP26, MMP3, MMP8, MMP9, MOXD2P, MSMO1, MSRA, MSRB2, MTHFR, MTNR1A, MTNR1B, MTOR, MUC1,
MX1, MYC, MYD88, MYO10, MYT1, NANOS2, NAT2, NAV3, NCAM1, NCR2, NES, NET1, NEU1, NEWENTRY, NFE2L2, NFKB1, NFKBIA, NGF, NGFG, NGFR, NHLRC1, NLRP2, NLRP3, NME1, NME2,
NOD2, NOG, NOP53, NOS1, NOS2, NOS3, NOTCH1, NOTCH2, NOTCH3, NOX1, NOX4, NPPB, NPY, NQO1, NR1H2, NR1H3, NR5A1, NRAS, NRF1, NRG1, NRP1, NTRK1, NTS, NUCKS1, OCA2,
OCLN, OCTN3, OPN1LW, OPN1MW2, OPN1SW, OPRL1, OPRM1, OVOL1, P2RX5, P2RX7, P2RY1, P2RY11, P2RY2, PAFAH2, PAK1, PANK2, PANX1, PAX3, PCBD1, PCNA, PCSK9, PDCD1, PDCD4, PDCD5, PDGFRA,
PDGFRB, PDHA1, PDP1, PDPN, PEA15, PEBP1, PEPD, PER1, PF4, PGF, PGLYRP2, PGLYRP3, PGLYRP4, PGP, PGR, PI3, PIK3CA, PKP1, PLA2G3, PLAGL1, PLCD1, PLOD2, PLSCR1, PMAIP1, PMCH,
PML, PNOC, POF1B, POLH, POLQ, POLR3A, POLR3D, POMC, POSTN, POU5F1, PPARA, PPARD, PPARG, PPBP, PPIA, PPID, PPP1R13L, PPP1R14A, PRDM2, PRDX6, PRELP, PRKAB1, PRKAR1A, PRKRA, PRL,
PROC, PROM1, PRSS3, PSAP, PSORS4, PSPH, PTCH1, PTEN, PTGDR, PTGER1, PTGER2, PTGS2, PTK2, PTK2B, PTPN11, PTPN22, RAB27A, RARA, RARRES2, RBP4, RDH10, RELA, RHBDF2, RHO, RHOA,
RHOB, RIGI, RLN2, RNASE2, RNASE3, RNASE7, RPLP0, RPS19, RPS3, RPS6KA3, RRAS2, RSPO1, RUNX1, RXFP1, S100A11, S100A2, S100A4, S100A6, S100A7, S100A7A, S100A8, S100A9, SAA1, SCARB1, SCD,
SCN9A, SDC1, SDC2, SELE, SELL, SELP, SELPLG, SEM1, SEMA3A, SEMA7A, SERPINA1, SERPINA3, SERPINB13, SERPINB4, SERPINB7, SERPINF1, SHH, SIRT1, SIRT2, SIRT6, SKIL, SKOR1, SLC17A9, SLC22A4, SLC23A1,
SLC24A4, SLC24A5, SLC25A4, SLC2A1, SLC2A10, SLC45A2, SLC4A5, SLC5A7, SLC6A4, SLC7A1, SLC7A2, SLIT2, SLURP1, SMAD2, SMAD4, SMAD6, SMAD7, SMARCA2, SMARCAD1, SMPD1, SMTN, SNAI2, SNCA, SOCS1, SOCS3,
SOD1, SOD2, SOD3, SORT1, SOS1, SOX2, SOX9, SP1, SPANXB1, SPINK5, SPINK6, SPINT1, SPP1, SPRR1A, SQSTM1, SRC, SRD5A1, SRSF6, ST14, ST3GAL1, ST6GAL1, STAT1, STAT3, STAT6, STRA6,
STX2, STXBP5L, SULT1A1, SULT1E1, SUMO4, SYK, TAC1, TAP1, TARBP1, TARBP2, TARDBP, TBX3, TBXA2R, TCL1A, TDG, TEK, TERT, TGFA, TGFB1, TGFB2, TGFB3, TGFBR1, TGFBR2, TGM1, TGM3,
TGM5, THBS1, TIMP1, TIMP2, TIMP3, TJP1, TLR1, TLR2, TLR3, TLR4, TLR6, TLR9, TMC6, TMC8, TNC, TNF, TNFRSF10B, TNFRSF17, TNFRSF18, TNFRSF1A, TNFRSF1B, TNFRSF4, TNFRSF8, TNFSF10, TNFSF11,
TNFSF12, TNFSF13B, TNFSF18, TNFSF4, TNFSF8, TNIP1, TOP1, TOP2A, TP53, TP53BP1, TP63, TP73, TPCN2, TPSAB1, TPSD1, TRD, TRG, TRPA1, TRPM1, TRPM8, TRPV1, TRPV2, TRPV3, TRPV4, TSLP,
TSPO, TTC19, TTR, TWIST1, TWIST2, TXK, TYR, TYRP1, UCHL1, UGT1A, UGT1A1, VCAM1, VCP, VDR, VEGFA, VEGFC, VIP, VTN, WLS, WNT10B, WNT2, WNT3A, WNT4, WNT5A, WRN,
XPA, XPC, XRCC1, XRCC3, YES1, YY1AP1, ZFHX3, ZFP42, ZMPSTE24, ZNF592, ZNF750
